Propithecus coquereli: curated Gene Ontology annotations
Source: UniProt-GOA
Evidence codes: ISS sequence or structural similarity

apical part of cell (cellular component, GO:0045177)
- TOMT (Transmembrane O-methyltransferase): located in, ISS

cytoplasm (cellular component, GO:0005737)
- TOMT: located in, ISS
- LRRC51 (Leucine-rich repeat-containing protein 51): located in, ISS

endoplasmic reticulum (cellular component, GO:0005783)
- TOMT: located in, ISS

mitochondrial inner membrane (cellular component, GO:0005743)
- MT-CYB (Cytochrome b): located in, ISS

nuclear periphery (cellular component, GO:0034399)
- MSX1 (Homeobox protein MSX-1): is active in, ISS

nucleus (cellular component, GO:0005634)
- MSX1: located in, ISS

catechol O-methyltransferase activity (molecular function, GO:0016206)
- TOMT: enables, ISS

transcription cis-regulatory region binding (molecular function, GO:0000976)
- MSX1: enables, ISS

catecholamine catabolic process (biological process, GO:0042424)
- TOMT: involved in, ISS

inner ear development (biological process, GO:0048839)
- MSX1: involved in, ISS

negative regulation of gene expression (biological process, GO:0010629)
- MSX1: acts upstream of, ISS

negative regulation of odontoblast differentiation (biological process, GO:1901330)
- MSX1: involved in, ISS

nose development (biological process, GO:0043584)
- MSX1: involved in, ISS

positive regulation of cell cycle (biological process, GO:0045787)
- MSX1: involved in, ISS

positive regulation of odontogenesis (biological process, GO:0042482)
- MSX1: involved in, ISS

regulation of odontogenesis (biological process, GO:0042481)
- MSX1: involved in, ISS

roof of mouth development (biological process, GO:0060021)
- MSX1: involved in, ISS
